Organism: Homo sapiens
Source: MSigDB 2026.2.Hs, Human Phenotype Ontology

Members (19):
ALMS1, MSL2, KICS2, RAP1GDS1, FOXP2, AGO2, UBB, AFG2A, PAK1, RAI1, CNTNAP2, SH2B1, ATP9A, KMT2C, EHMT1, LRRC7, GNB1, GRHL3, FLCN

Set: HP_RECEPTIVE_LANGUAGE_DELAY
Receptive language delay. A delay in the acquisition of the ability to understand the speech of others. [https://orcid.org/0000-0002-0736-9199]
Exact source: HP:0010863
